Organism: Homo sapiens
Source: Enrichr library Rare Diseases AutoRIF ARCHS4 Predictions
Set type: genes associated with a disease
Resource: https://amp.pharm.mssm.edu/geneshot/

Genes (200):
ABCC1, ABCD1, ACADVL, ACIN1, ACSL5, ACTN4, AKT1, AKT1S1, ANAPC2, ANPEP, ANXA11, AP1B1, AP5B1, AP5Z1, APH1A, ARAP1, ARHGAP27, ARHGEF11, ARHGEF16, ARHGEF18, ARHGEF2, BCL3, BLTP2, CANT1, CAPN1,
CAPN15, CAPNS1, CEBPB, CERS2, CHMP4B, CHPF2, CLASRP, CLCN7, CLPTM1, CLUH, CORO1B, CSNK1G2, CTDSP1, CTSA, CTSD, CTSZ, DCAF15, DNM2, EFHD2, EHBP1L1, EIF4G1, ELF4, ELL, EML3, ENGASE,
EPS8L2, ERF, ERGIC1, ESRRA, FABP1, FAM120A, FBRS, FCGBP, FCGRT, FLII, FOSL2, FURIN, GAA, GAK, GANAB, GNAI2, GNB2, GRAMD4, GRINA, GRK2, GRN, H6PD, HLA-A, IGF2R, IL13RA1,
INF2, INPPL1, INTS1, ISY1-RAB43, KCNQ1, KDM2A, KDM5C, KHNYN, KIAA2013, KLF16, LAMP1, LASP1, LGALS4, LGALS9, LRP10, LRP5, MAN2B1, MAP3K11, MAPK13, MAPKAPK2, MARK2, MGAT1, MGAT4B, MINK1, MOGS,
MVP, MYH9, MYO1D, MYO9B, NAGLU, NCOR2, NFKB2, NOP9, NR1I2, NUCB1, OGDH, OGFR, P4HB, PACSIN2, PARP10, PARP4, PCK2, PCNX3, PGAP6, PHRF1, PIEZO1, PIM3, PLCB3, PLEKHM2, PLXNB2,
PNPLA6, PPARD, PPP1R12C, PPP6R1, PRKCD, RAB1B, RAB20, RAB35, RAB5C, RAPGEF1, RELB, REXO1, RPS6KA1, RPS6KA4, RRBP1, RUSF1, RXRA, SART1, SBNO2, SCAF1, SCAMP2, SDF4, SEC16A, SEC61A1, SELENOP,
SEPTIN9, SH3BP1, SLC12A7, SLC38A10, SLC39A7, SLC4A2, SMG5, SQOR, SRC, ST14, STAT6, STK40, STXBP2, SUN2, SUPT6H, SURF4, SZRD1, TAOK2, TBC1D2B, TCIRG1, TEP1, TGOLN2, TICAM1, TLN1, TMBIM1,
TMEM127, TMEM259, TMEM63B, TNFRSF14, TNFRSF1A, TNIP1, TOM1, TPCN1, TRAPPC10, TRIM25, U2AF2, UNC93B1, UPF1, USF2, USP19, VASP, WDR1, WDR81, XAB2, ZC3H12A, ZDHHC5, ZNF592, ZNF710, ZNF865, ZSWIM8

Gene set: Urethral cancer
